Organism: Homo sapiens
Source: ChEA3 tissue library, ovary
Content: genes co-expressed with the factor in samples of this tissue

Co-expressed genes (300):
RP11-420J11.1 KCNA1 RP11-54I5.1 PTPN2P1 KCTD9P2 IGLV3-32 RP11-831F12.3 PRELID1P2 MTND6P18 RP3-467N11.2 GLULP4 OR4A45P RP11-452D2.1 RP11-561N12.8 EEF1GP6 AF196972.4 RP11-537I16.2 JKAMPP1 AL772307.1 RP3-323K23.3 AC002543.2 CLEC4D LIPF RP11-123J14.4 AC018804.6
RP5-875O13.7 RP11-486G15.1 ACSM6 YBX2P1 INTS6P1 RP11-667K14.8 CTB-162E12.1 OR10V3P POM121L10P SFTPA2 EIF4BP9 AC090453.1 NPM1P38 DPY19L1P2 RPS10P16 RP11-468E2.6 PNKDP1 CTB-75G16.1 RP11-713C19.2 LRRC43 RP11-347C18.4 ADAT1 MPIG6B GS1-164F24.1 RP11-248J23.7
ZDHHC8BP OR10J6P PPIAP7 BTBD3 RP4-591B8.2 RBPJL YPEL5P2 RPL15P3 RPL21P44 RPL7P12 MAGEA8 AC092610.12 USP17L8 HMBOX1 OTOR KRT18P29 MYL3 TCP10L2 SIGLEC18P ASS1P2 ZNF671 IL17A GJA9 KCNJ15 KRT8P49
EIF4EP3 CTC-287O8.1 RP11-267M23.6 PKDREJ THAP12P7 RP4-559A3.7 DNM1P34 RP5-827A12.2 PRSS46P RP11-1094M14.7 GAL3ST2 TPM3P6 OPN1LW PMS2P11 OPN1MW2 RP1-241P17.4 TAS2R6P RP3-370M22.8 ROBO2 ZNF969P CMAHP RP11-193H5.7 RP9 DNAJC28 GPR79P
BEND4 ACTG1P10 RPL7AP8 MIER2 RPL23AP23 RP11-204C16.4 ALG1L15P HFE FDCSP C2orf15 PCDHB17P SERBP1P1 DSG4 ZIM3 DNAJC19P9 RP11-12A20.10 BAG4 RAB40A OR14A16 DDX59 UNGP1 RP11-613C6.4 RP1-128M12.3 RP11-153M7.1 RP1-228P16.1
HEATR4 RP11-241J12.3 RP11-74D7.1 TEX21P JAK2 RP11-47G11.2 RP11-231N9.1 RPL36AP21 RP11-834C11.7 RP11-34P1.1 EMSY CD209 RPL23AP67 CCT6A2P RP11-51O6.1 FTOP1 ASB9P1 AC005752.10 SEZ6L OR7E2P AC069063.2 HSP90AB2P DND1 KCNJ14 FAUP1
OR14A2 MLLT10P1 BDKRB2 GAPDHP62 RP11-616K22.1 ASPA TTLL6 ILF2P1 ZNF500 BMP2KL SPAG6 CCDC61 CTF1 FBXO36 MTCP1 PROCA1 TVP23CP1 CTRC CRY2 ARMCX5 DDX10 BTBD19 MMEL1 NEXMIF ZBTB7A
TNFRSF8 MRPS17P1 DOP1B RP11-597A11.4 RP11-10L12.2 OR9Q2 TMEM170B ST7L DPRXP1 WWP1 SAMD12 NT5C1B TMEM156 DNAAF11 GFM2 HS6ST2 ZNF385D GAPT TMEM38A ASIC2 YLPM1 DECR1 SLC14A1 RP11-112J1.1 ATP6V0A2
SLC6A16 CLCA4 RP11-335G20.7 BMS1P22 AC015922.5 AC011242.5 RFX4 ADAMTS7P4 FDPSP7 RP5-928E24.4 ZXDC MTATP6P26 CFAP92 CCDC140 DNAJC9 CNTN2 IQCH ANKS3 ZFP91-CNTF SPATA31G1 RTBDN HOXA9 AC129778.2 RP11-346M5.1 RP11-267J23.1
USP17L7 RP11-212P7.1 PTTG2 RFX3 GOLGA8N AKAP4 INSYN1 RHOF CDHR4 DPPA3 RP11-365H23.1 CSNK1E GNB1L AC064850.4 PRKAA2 ZNF607 GOLGA8K SCARA3 ZNF749 DYRK1A GP6 ACTR3C LRRC47 ZNF501 FCHSD2
PACSIN1 ZNF112 ATL3 LRRFIP1P1 HSDL2 PCLO ZNF550 AL023875.1 SHC4 NGLY1 ZNF497 RP11-480I12.9 RP11-326L17.1 TOPORS NHS SLC2A3P4 MRPS31P5 FAM178B RP1-102G20.2 OCA2 NWD2 UGT8 PPP1R14BP2 ZFYVE1 AK6P2
MS4A7 RP11-876N24.1 ZFAT ITPRIPL1 SNX19 RPP38 GCOM1 CLXN MAP3K3 ALX3 LRRC37A9P NBEAP3 TCF24 TRAPPC2 CCDC66 ZFP82 REP15 DCX RP11-284B18.3 SCIMP RP11-757O6.6 ZNF829 USP17L24 USP17L25 USP17L26

Transcription factor: ZNF135 (zinc finger protein 135)
